Organism: Homo sapiens
Source: Rat Genome Database disease ontology annotations
Evidence codes: IAGP association of genotype and phenotype; ISS sequence or structural similarity

Genes annotated directly (3):
- RPL13 (ribosomal protein L13): IAGP from ClinVar PMID:23956136
- COL2A1 (collagen type II alpha 1 chain): ISS from MouseDO
- KIF22 (kinesin family member 22): IAGP from ClinVar PMID:22152677

Further genes annotated to more specific terms (25):
PAPSS2 DYM DDR2 SMARCAL1 EXOC6B UFSP2 TONSL POP1 NANS BGN MATN3 CCN2 DDRGK1 RAB33B AIFM1 SLC13A1 RMRP PISD RMP64 B3GALT6 ERI1 TRPV4 MMP13 RSPRY1 SIK3

Disease: spondyloepimetaphyseal dysplasia
An osteochondrodysplasia that results in abnormalities of bone growth located in vertebral column, located in epiphysis, located in metaphysis.
Identifier: DOID:0080027
Synonyms: SPONDYLO-EPI-(META)-PHYSEAL DYSPLASIA
Parent terms: is a spinal disease; is a osteochondrodysplasia
Child terms with annotated genes: spondyloepimetaphyseal dysplasia, Pakistani type (1); spondyloepimetaphyseal dysplasia, Li-Shao-Li type (1); Schimke immuno-osseous dysplasia (1); hyposulfatemia with skeletal dysplasia (1); spondyloepimetaphyseal dysplasia, Strudwick type (1); spondyloepimetaphyseal dysplasia, Missouri type (1); spondyloepimetaphyseal dysplasia, Genevieve-type (1); anauxetic dysplasia (3); Dyggve-Melchior-Clausen disease (2); metatropic dysplasia (1); X-linked spondyloepimetaphyseal dysplasia (2); spondylometaepiphyseal dysplasia, short limb-hand type (1); spondyloepimetaphyseal dysplasia with joint laxity (3); spondyloepimetaphyseal dysplasia, Sponastrime type (1); Liberfarb Syndrome (1); Spondyloepimetaphyseal Dysplasia, Krakow Type (1); SPONDYLOEPIMETAPHYSEAL DYSPLASIA, DI ROCCO TYPE (1); Spondyloepimetaphyseal Dysplasia, Guo-Campeau Type (1); Spondyloepimetaphyseal Dysplasia, Shohat Type (1); Spondyloepimetaphyseal Dysplasia, Isidor-Toutain Type (1); Spondyloepimetaphyseal Dysplasia, Borochowitz-Cormier-Daire Type (1); Spondyloepimetaphyseal Dysplasia, Faden-Alkuraya Type (1)
